Organism: Homo sapiens
Source: Enrichr library Rummagene transcription factors
Set type: gene sets mined from supplementary tables of open-access papers
Resource: https://rummagene.com/

Genes (46):
- ABCA9 (ATP binding cassette subfamily A member 9)
- CD80 (CD80 molecule)
- COLEC11 (collectin subfamily member 11)
- DEFB119 (defensin beta 119)
- DMKN (dermokine)
- DND1 (DND microRNA-mediated repression inhibitor 1)
- DOCK10 (dedicator of cytokinesis 10)
- FAM3B (FAM3 metabolism regulating signaling molecule B)
- GPAM (glycerol-3-phosphate acyltransferase, mitochondrial)
- GPR6 (G protein-coupled receptor 6)
- IFNA1 (interferon alpha 1)
- IFNA10 (interferon alpha 10)
- IFNA13 (interferon alpha 13)
- IFNA14 (interferon alpha 14)
- IFNA16 (interferon alpha 16)
- IFNA17 (interferon alpha 17)
- IFNA2 (interferon alpha 2)
- IFNA21 (interferon alpha 21)
- IFNA4 (interferon alpha 4)
- IFNA5 (interferon alpha 5)
- IFNA6 (interferon alpha 6)
- IFNA7 (interferon alpha 7)
- IFNA8 (interferon alpha 8)
- IL1A (interleukin 1 alpha)
- IL21 (interleukin 21)
- LRRC27 (leucine rich repeat containing 27)
- NEFH (neurofilament heavy chain)
- OPN1SW (opsin 1, short wave sensitive)
- OR10H3 (olfactory receptor family 10 subfamily H member 3)
- OR10H4 (olfactory receptor family 10 subfamily H member 4)
- PLA2R1 (phospholipase A2 receptor 1)
- RBM12B (RNA binding motif protein 12B)
- RBM17 (RNA binding motif protein 17)
- RUFY3 (RUN and FYVE domain containing 3)
- SIGLEC14 (sialic acid binding Ig like lectin 14)
- SIGLEC5 (sialic acid binding Ig like lectin 5)
- SLC7A5 (solute carrier family 7 member 5)
- SOSTDC1 (sclerostin domain containing 1)
- SPRR1A (small proline rich protein 1A)
- TIPE3 (TNF alpha induced protein 8 like 3)
- TMEM138 (transmembrane protein 138)
- TRNP1 (TMF1 regulated nuclear protein 1)
- YWHAQ (tyrosine 3-monooxygenase/tryptophan 5-monooxygenase activation protein theta)
- ZC3H13 (zinc finger CCCH-type containing 13)
- ZNF780A (zinc finger protein 780A)
- ZNF780B (zinc finger protein 780B)

Gene list: PMC10243915-uxad037 Suppl Supplementary Table S1B-Table s3b.pdf-332-ZNF571-AS1 ZNF571
Study: PMC10243915
